heterochromatin organization
Gallus gallus, Gene Ontology annotations

Any process that results in the specification, formation or maintenance of the physical structure of eukaryotic heterochromatin, a compact and highly condensed form of chromatin.

Identifier: GO:0070828
Synonyms: heterochromatin organisation
Parent terms: is a chromatin organization
Child terms with annotated genes: heterochromatin formation (85); heterochromatin boundary formation (1)
Aspect: biological process
Evidence codes: IBA biological aspect of ancestor; IEA electronic annotation; ISS sequence or structural similarity

Genes annotated directly (6):
- CBX5 (chromobox 5): involved in, IEA
- HP1BP3 (heterochromatin protein 1 binding protein 3): involved in, IBA; IEA
- LOXL2 (lysyl oxidase like 2): involved in, IEA; ISS
- SETD7 (SET domain containing lysine methyltransferase 7): involved in, IBA
- SETDB1 (SET domain bifurcated histone lysine methyltransferase 1): involved in, IBA
- SETDB2 (SET domain bifurcated 2): involved in, IBA

Further genes annotated to more specific terms (83):
- SIRT1 (sirtuin 1)
- HAT1 (histone acetyltransferase 1)
- A0A8V0YF45
- TDRD5 (tudor domain containing 5)
- A0A8V0YVZ5
- HNRNPU (heterogeneous nuclear ribonucleoprotein U)
- SUV39H2 (suppressor of variegation 3-9 homolog 2)
- SMYD5 (SMYD family member 5)
- TDRD3 (tudor domain containing 3)
- LMNA (lamin A/C)
- UBR5 (ubiquitin protein ligase E3 component n-recognin 5)
- BAHD1 (bromo adjacent homology domain containing 1)
- TNRC18 (trinucleotide repeat containing 18)
- H2AC39 (H2A clustered histone 39)
- MAEL (maelstrom spermatogenic transposon silencer)
- MACROH2A2 (macroH2A.2 histone)
- SUZ12 (SUZ12 polycomb repressive complex 2 subunit)
- FKBP6 (FK506 binding protein 6)
- ZNFX1 (zinc finger NFX1-type containing 1)
- MBD3 (methyl-CpG binding domain protein 3)
- RB1 (RB transcriptional corepressor 1)
- PPHLN1 (periphilin 1)
- TDRD1 (tudor domain containing 1)
- FAM172BP (family with sequence similarity 172 member B, pseudogene)
- KMT5A (lysine methyltransferase 5A)
- ATRX (ATRX, chromatin remodeler)
- A0A8V0YYC6
- RSF1 (remodeling and spacing factor 1)
- LMNB1 (lamin B1)
- G2E3 (G2/M-phase specific E3 ubiquitin protein ligase)
- EED (embryonic ectoderm development)
- LMNAL (lamin A/C like)
- MPHOSPH8 (M-phase phosphoprotein 8)
- PPM1D (protein phosphatase, Mg2+/Mn2+ dependent 1D)
- H2AZ2 (H2A.Z variant histone 2)
- ARB2A (ARB2 cotranscriptional regulator A)
- TDRD9 (tudor domain containing 9)
- H2AFYMACROH2A1 (macroH2A.1 histone)
- SMARCAD1 (SWI/SNF-related, matrix-associated actin-dependent regulator of chromatin, subfamily a, containing DEAD/H box 1)
- SMARCA5 (SWI/SNF related, matrix associated, actin dependent regulator of chromatin, subfamily a, member 5)
- A0A8V0YH91
- NRDE2 (NRDE-2, necessary for RNA interference, domain containing)
- BEND3 (BEN domain containing 3)
- LMNB2 (lamin B2)
- A0A8V0XAB0
- SPTY2D1 (SPT2 chromatin protein domain containing 1)
- ATF7IP (activating transcription factor 7 interacting protein)
- PIWIL1 (piwi like RNA-mediated gene silencing 1)
- HDAC1 (histone deacetylase 1)
- TASOR (transcription activation suppressor)
- H2AFB2 (H2A histone FB2)
- DOT1L (DOT1 like histone lysine methyltransferase)
- DNMT1 (DNA methyltransferase 1)
- HDAC2 (histone deacetylase 2)
- SMARCA2 (SWI/SNF related, matrix associated, actin dependent regulator of chromatin, subfamily a, member 2)
- SMARCA4 (SWI/SNF related, matrix associated, actin dependent regulator of chromatin, subfamily a, member 4)
- F1P5G5
- KMT2D (lysine methyltransferase 2D)
- UHRF1 (ubiquitin like with PHD and ring finger domains 1)
- H2AX (H2A.X variant histone)
- HDAC8 (histone deacetylase 8)
- SMARCA1 (SWI/SNF related, matrix associated, actin dependent regulator of chromatin, subfamily a, member 1)
- MORC1 (MORC family CW-type zinc finger 1)
- P02263
- SIN3A (SIN3 transcription regulator family member A)
- CBX1 (chromobox 1)
- H1-0 (H1.0 H5 linker histone)
- BAP1 (BRCA1 associated protein 1)
- H2AZ1 (H2A.Z variant histone 1)
- TRIM28 (tripartite motif containing 28)
- CBX3 (chromobox 3)
- P35062
- MBD2 (methyl-CpG binding domain protein 2)
- SIRT2 (sirtuin 2)
- RIF1 (replication timing regulatory factor 1)
- H2A2BL (H2A histone 2BL)
- JARID2 (jumonji and AT-rich interaction domain containing 2)
- BAZ2B (bromodomain adjacent to zinc finger domain 2B)
- DNMT3A (DNA methyltransferase 3 alpha)
- BAZ2A (bromodomain adjacent to zinc finger domain 2A)
- KDM5A (lysine (K)-specific demethylase 5A)
- A0A8V0YLZ9
- EZH1 (enhancer of zeste 1 polycomb repressive complex 2 subunit)
